Organism: Homo sapiens
Source: Orphanet rare diseases and associated genes

Associated genes (1):
- ASS1 (argininosuccinate synthase 1): disease-causing germline mutation(s) (loss of function), PMID:20301631

Disease: Late-onset citrullinemia type I
A form of citrullinemia type I characterized clinically by adult onset of symptoms including variable hyperammonemia and less striking neurological findings which may include intense headache, scotomas, migraine-like episodes, ataxia, slurred speech, lethargy and drowsiness. Serious increased intracranial pressure may occur.
Identifier: ORPHA:247573
Parent terms: is a Citrullinemia type I
